Organism: Rattus norvegicus
Source: Rat Genome Database disease ontology annotations
Evidence codes: ISO sequence orthology

Genes annotated directly (7):
- Akt1 (AKT serine/threonine kinase 1): ISO from ClinVar PMID:17611497
- Brca2 (BRCA2, DNA repair associated): ISO from ClinVar PMID:25741868
- Ddx3x (DEAD-box helicase 3, X-linked): ISO from ClinVar PMID:22722829
- Ezh2 (enhancer of zeste 2 polycomb repressive complex 2 subunit): ISO from ClinVar PMID:20601954
- Gli2 (GLI family zinc finger 2): ISO from ClinVar PMID:22820256
- Ptch1 (patched 1): ISO from ClinVar PMID:21163964
- Smarca4 (SWI/SNF related BAF chromatin remodeling complex subunit ATPase 4): ISO from ClinVar PMID:21163964

Disease: medulloblastoma SHH activated and TP53 wild-type
A medulloblastoma SHH activated that is characterized as a molecular subtype by activation of the sonic hedgehog (SHH) pathway and the absence of TP53 mutations.
Identifier: DOID:0080705
Synonyms: Medulloblastoma SHH-Activated TP53-Wildtype
Parent terms: is a medulloblastoma SHH activated
